Organism: Drosophila melanogaster
Source: FlyEnrichr library Anatomy GeneRIF Predicted zscore
Set type: genes predicted for the term from their co-expression with genes already linked to it

Genes (12):
Cirl, dally, drpr, EcR, Egfr, fra, gukh, kug, pk, scrib, sd, Wnt5

Gene set: proventriculus
